Organism: Homo sapiens
Source: HGNC gene groups

Members (50):
- EPB41 (erythrocyte membrane protein band 4.1)
- EPB41L1 (erythrocyte membrane protein band 4.1 like 1)
- EPB41L2 (erythrocyte membrane protein band 4.1 like 2)
- EPB41L3 (erythrocyte membrane protein band 4.1 like 3)
- EPB41L4A (erythrocyte membrane protein band 4.1 like 4A)
- EPB41L4B (erythrocyte membrane protein band 4.1 like 4B)
- EPB41L5 (erythrocyte membrane protein band 4.1 like 5)
- EZR (ezrin)
- FARP1
- FARP2
- FERMT1
- FERMT2
- FERMT3
- FRMD1
- FRMD3
- FRMD4A
- FRMD4B
- FRMD5
- FRMD6
- FRMD7
- FRMD8
- FRMPD1
- FRMPD2
- FRMPD3
- FRMPD4
- JAK1 (Janus kinase 1)
- JAK2 (Janus kinase 2)
- KRIT1 (KRIT1 ankyrin repeat containing)
- MSN (moesin)
- MYLIP (myosin regulatory light chain interacting protein)
- MYO10 (myosin X)
- MYO15A (myosin XVA)
- MYO15B (myosin XVB)
- MYO7A (myosin VIIA)
- MYO7B (myosin VIIB)
- NF2 (NF2, moesin-ezrin-radixin like (MERLIN) tumor suppressor)
- PLEKHH1
- PLEKHH2
- PLEKHH3
- PTK2 (protein tyrosine kinase 2)
- PTK2B (protein tyrosine kinase 2 beta)
- PTPN13 (protein tyrosine phosphatase non-receptor type 13)
- PTPN14 (protein tyrosine phosphatase non-receptor type 14)
- PTPN21 (protein tyrosine phosphatase non-receptor type 21)
- PTPN3 (protein tyrosine phosphatase non-receptor type 3)
- PTPN4 (protein tyrosine phosphatase non-receptor type 4)
- RDX (radixin)
- TLN1 (talin 1)
- TLN2 (talin 2)
- TYK2 (tyrosine kinase 2)

Gene group: FERM domain containing
In molecular biology, the FERM domain (F for 4.1 protein, E for ezrin, R for radixin and M for moesin ) is a widespread protein module involved in localising proteins to the plasma membrane.  FERM domains are found in a number of cytoskeletal -associated proteins that associate with various proteins at the interface between the plasma membrane and the cytoskeleton. The FERM domain is located at the N terminus in the majority of proteins in which it is found.
Identifier: HGNC group 1293
